MP:0006068 abnormal horizontal cell morphology
Mus musculus, Enrichr library MGI Mammalian Phenotype 2017

Set type: genes associated with a phenotype

Genes (9):
Cacna1f, Cngb1, Crx, Erc2, Mef2d, Megf10, Megf11, Otx2, Syne2
